endoplasmic reticulum tubular network organization
Homo sapiens, Gene Ontology annotations

A process that is carried out at the cellular level which results in the assembly, arrangement of constituent parts, or disassembly of the endoplasmic reticulum (ER) tubular network. The ER tubular network is the ER part that that has membranes with high curvature in cross-section.

Identifier: GO:0071786
Synonyms: endoplasmic reticulum tubular network organisation; ER tubular network organisation; ER tubular network organization
Parent terms: is a endoplasmic reticulum organization
Child terms with annotated genes: endoplasmic reticulum tubular network formation (6); endoplasmic reticulum tubular network maintenance (1); endoplasmic reticulum tubular network membrane organization (8)
Aspect: biological process
Evidence codes: IBA biological aspect of ancestor; IEA electronic annotation; IMP mutant phenotype; ISS sequence or structural similarity

Genes annotated directly (13):
- RAB10 (RAB10, member RAS oncogene family): involved in, IMP PMID:23263280; IMP PMID:24891604
- RTN3 (reticulon 3): involved in, IMP PMID:18779370
- DMTN (dematin actin binding protein): involved in, ISS; IEA
- TMEM170A (transmembrane protein 170A): involved in, IMP PMID:26906412; IBA
- RAB18 (RAB18, member RAS oncogene family): involved in, IMP (has input RAB3GAP1; has input RAB3GAP2) PMID:24891604
- REEP4 (receptor accessory protein 4): involved in, IBA
- LNPK (lunapark, ER junction formation factor): involved in, IEA; IBA
- RETREG3 (reticulophagy regulator family member 3): involved in, IMP PMID:33826365
- REEP2 (receptor accessory protein 2): involved in, IMP PMID:24388663; IBA
- RTN4 (reticulon 4): involved in, IMP PMID:18779370; IMP PMID:26906412
- REEP1 (receptor accessory protein 1): involved in, IMP PMID:20200447; IBA
- REEP3 (receptor accessory protein 3): involved in, IBA
- TMEM33 (transmembrane protein 33): involved in, IBA

Further genes annotated to more specific terms (7):
- RTN2 (reticulon 2)
- ATL2 (atlastin GTPase 2)
- ZFYVE27 (zinc finger FYVE-type containing 27)
- ATL3 (atlastin GTPase 3)
- ATL1 (atlastin GTPase 1)
- ARL6IP1 (ARL6 interacting reticulophagy regulator 1)
- RTN1 (reticulon 1)
